# rac3

Organism: Homo sapiens
Source: Harmonizome dataset GeneRIF Biological Term Annotations
Set type: biological term
Association: gene-biological term associations from literature-supported statements describing functions of genes
Measurement: association by literature curation

ras-related C3 botulinum toxin substrate 3 (rho family, small GTP binding protein Rac3). The protein encoded by this gene is a GTPase which belongs to the RAS superfamily of small GTP-binding proteins. Members of this superfamily appear to regulate a diverse array of cellular events, including the control of cell growth, cytoskeletal reorganization, and the activation of protein kinases. [provided by RefSeq, Jul 2008] (NCBI Entrez Gene Database, 5881)

Genes (10):
CDH1, ESR1, FBXL19, GIT1, NCOA3, NFE2L2, NRBP1, RAC1, RAC3, TGFB1
